enlarged floor plate
Mus musculus (genes given as human orthologs), Harmonizome dataset MPO Gene-Phenotype Associations

increased size of the specialized glial structure (non-neuronal cells) situated at the ventral midline of the embryonic neural tube; this structure spans the anteroposterior axis from the midbrain to the tail regions, separating the left and right basal plates of the developing neural tube, and serves as an organizer to ventralize tissues in the embryo as well as to guide neuronal positioning and differentiation along the dorsoventral axis of the neural tube (Mammalian Phenotype Ontology, MP_0012675)

Link: http://www.informatics.jax.org/searches/Phat.cgi?id=MP:0012675
Set type: phenotype
Association: gene-phenotype associations from phenotyping studies of knockout mice
Measurement: association by various assays depending on phenotype

Genes (5):
DLL1 GPR161 PTK7 RTEL1 VANGL2
